intrinsic component of mitochondrial outer membrane (GO:0031306)
Danio rerio, FishEnrichr library GO Cellular Component 2018

Set type: genes annotated to a Gene Ontology cellular component

Genes (14):
fis1 fundc1 fundc2 gdap1 gdap1l1 mfn1a mfn1b mfn2 mul2 rhot1a rhot1b rhot2 tafazzin tomm20b
